# spindle pole (GO:0000922)

Organism: Drosophila melanogaster
Source: FlyEnrichr library GO Cellular Component 2018
Set type: genes annotated to a Gene Ontology cellular component

Genes (28):
cnn sub msps vih tacc ssp2 Apc2 Wdr62 asp Klp10A DCTN1-p150 toc chb mars mei-38 CG9286 Klp61F Cdc14 polo aurB aurA mad2 nudE Lis-1 SA1
CG6664 Rep Cam
